Gene list: Sotalol
Species: Homo sapiens
Database: Harmonizome dataset DrugBank Drug Targets
Description: A sulfonamide that is N-phenylmethanesulfonamide in which the phenyl group is sustituted at position 4 by a 1-hydroxy-2-(isopropylamino)ethyl group. It has both beta-adrenoreceptor blocking (Vaughan Williams Class II) and cardiac action potential duration prolongation (Vaughan Williams Class III) antiarrhythmic properties. It is used (usually as the hydrochloride salt) for the management of ventricular and supraventricular arrhythmias. (Chemical Entities of Biological Interest Ontology, CHEBI_63622)
Link: http://www.drugbank.ca/drugs/DB00489
Set type: drug
Association: protein-drug associations by manual literature curation
Measurement: association by literature curation

Genes (3):
ADRB1, ADRB2, KCNH2
